Organism: Schizosaccharomyces pombe
Source: PomBase single-locus phenotype annotations

Genes whose perturbation gives this phenotype (6):
- rho1 (Rho family GTPase Rho1): rho1-596 (amino_acid_mutation, Overexpression, Western blot assay) PMID:37446379
- ssa1 (heat shock protein Ssa1): ssa1delta (deletion, microscopy) PMID:24146635
- sck1 (serine/threonine protein kinase S6K family Sck1): sck1delta (deletion, Western blot assay) PMID:38269097
- clr4 (histone lysine H3-K9 methyltransferase (Suv39) Clr4): clr4delta (deletion, Western blot assay) PMID:38181050
- mks1 (protein Mks1): mks1delta (deletion, Western blot assay) PMID:38269097
- rad24 (14-3-3 protein Rad24): rad24-E185V (amino_acid_mutation, Not assayed or wild type, Western blot assay) PMID:38269097; rad24delta (deletion, Western blot assay) PMID:38269097

Phenotype: normal protein level during cellular response to heat
A cell phenotype observed in the vegetative growth phase of the life cycle in which the amount of protein measured in a cell during a cellular response to heat is normal (i.e. indistinguishable from wild type). Total protein or a specific protein may be affected.
Identifier: FYPO:0003153
Synonyms: normal protein level during cellular response to heat during vegetative growth
Parent terms: is a normal protein level during vegetative growth
